Arthrogryposis due to muscular dystrophy
Homo sapiens, Enrichr library Rare Diseases AutoRIF Gene Lists

Set type: genes associated with a disease
Resource: https://amp.pharm.mssm.edu/geneshot/

Genes (33):
- SELENON (selenoprotein N)
- LMNA (lamin A/C)
- CAST (calpastatin)
- COL6A6 (collagen type VI alpha 6 chain)
- MUSK (muscle associated receptor tyrosine kinase)
- SLC5A7 (solute carrier family 5 member 7)
- MYH9 (myosin heavy chain 9)
- MMD (monocyte to macrophage differentiation associated)
- MYH7 (myosin heavy chain 7)
- ACTN3 (actinin alpha 3)
- MTM1 (myotubularin 1)
- MYH2 (myosin heavy chain 2)
- NUCLEOLIN (nucleolin multifunctional protein)
- MYBPC1 (myosin binding protein C1)
- TRPV4 (transient receptor potential cation channel subfamily V member 4)
- MYH8 (myosin heavy chain 8)
- FAS (Fas cell surface death receptor)
- DOK7 (docking protein 7)
- CACNA1S (calcium voltage-gated channel subunit alpha1 S)
- TTN (titin)
- EMD (emerin)
- RYR1 (ryanodine receptor 1)
- HP (haptoglobin)
- TNNI2 (troponin I2, fast skeletal type)
- CHRNE (cholinergic receptor nicotinic epsilon subunit)
- DMPK (DM1 protein kinase)
- COL6A3 (collagen type VI alpha 3 chain)
- CHAT (choline O-acetyltransferase)
- MAL (mal, T cell differentiation protein (MAL blood group))
- COLQ (collagen like tail subunit of asymmetric acetylcholinesterase)
- DAP (death associated protein)
- MYH3 (myosin heavy chain 3)
- RAPSN (receptor associated protein of the synapse)
